microRNA set: T cell receptor complex (GO:0042101)
Species: Mus musculus
Database: miEAA, GO Annotations indirect mature

microRNAs (26):
mmu-miR-126a-5p mmu-miR-329-3p mmu-miR-342-3p mmu-miR-344d-3p mmu-miR-344e-3p mmu-miR-362-3p mmu-miR-369-3p mmu-miR-374b-5p mmu-miR-374c-5p mmu-miR-377-3p mmu-miR-410-3p mmu-miR-466d-5p mmu-miR-466f mmu-miR-466f-5p mmu-miR-466h-5p mmu-miR-466i-5p mmu-miR-466j mmu-miR-466k mmu-miR-466l-5p mmu-miR-466m-5p mmu-miR-466n-5p mmu-miR-467e-5p mmu-miR-467h mmu-miR-511-3p mmu-miR-669m-5p
mmu-miR-677-5p
